rectum epithelium
Mus musculus, Alliance of Genome Resources curated wild-type expression

Identifier: EMAPA:17898
Parent terms: is a hindgut epithelium; is a large intestine epithelium; part of rectum; part of rectum mucosa
Aspect: anatomical structure

Genes expressed here (23):
- Igsf8 (immunoglobulin superfamily, member 8): (TS25, RNA in situ) PMID:12595239
- Ihh (Indian hedgehog): (TS22, RNA in situ) PMID:7589793
- Ceacam1 (CEA cell adhesion molecule 1): (TS23, immunohistochemistry) PMID:8896983
- Stk11 (serine/threonine kinase 11): (TS25, RNA in situ) PMID:10381580
- Ca12 (carbonic anhydrase 12): (TS28, immunohistochemistry) PMID:14983512
- Fgfr2 (fibroblast growth factor receptor 2): (TS22, RNA in situ) PMID:7655084; (TS24, RNA in situ) PMID:7655084
- Lgals7 (lectin, galactose binding, soluble 7): (TS24, RNA in situ) PMID:10410902
- Bmp2 (bone morphogenetic protein 2): (TS22, RNA in situ) PMID:7589793
- Dusp5 (dual specificity phosphatase 5): (TS23, RNA in situ) PMID:21267068
- Hr (Hr, lysine demethylase and nuclear receptor corepressor): (TS26, RNA in situ) PMID:10536052; (TS24, RNA in situ) PMID:10536052
- Syt1 (synaptotagmin I): (TS23, RNA in situ) PMID:21267068
- Adh1 (alcohol dehydrogenase 1 (class I)): (TS24, RNA in situ) PMID:8892527
- Igf2r (insulin-like growth factor 2 receptor): (TS25, RNA in situ) PMID:1319896
- M6pr (mannose-6-phosphate receptor, cation dependent): (TS25, RNA in situ) PMID:1319896
- Hoxd13 (homeobox D13): (TS25, RNA in situ) PMID:1685889; (TS24, RNA in situ) PMID:1685889
- Pten (phosphatase and tensin homolog): (TS25, RNA in situ) PMID:10381580
- Trp63 (transformation related protein 63): (TS24, immunohistochemistry) PMID:15371309
- Ar (androgen receptor): (TS26, immunohistochemistry) PMID:11735006
- Wnt4 (WNT family member 4): (TS22, RNA in situ) PMID:11429295
- Tff3 (trefoil factor 3, intestinal): (TS26, immunohistochemistry) PMID:28485250; (TS25, immunohistochemistry) PMID:28485250
- Fgfbp1 (fibroblast growth factor binding protein 1): (TS24, immunohistochemistry) PMID:11819092
- Appl2 (adaptor protein, phosphotyrosine interaction, PH domain and leucine zipper containing 2): (TS23, RNA in situ) PMID:21267068
- Atp1b1 (ATPase, Na+/K+ transporting, beta 1 polypeptide): (TS23, RNA in situ) PMID:21267068
